Organism: Xenopus tropicalis
Source: Alliance of Genome Resources disease annotations
Evidence codes: IEA electronic annotation

Associated genes (1):
- col1a1 (collagen, type I, alpha 1): implicated via orthology, IEA based on COL1A1 (Hsa)

Disease: Ehlers-Danlos syndrome arthrochalasia type 1
An Ehlers-Danlos syndrome that is characterized by hypermobility in infants with dislocations of both hips at birth and has material basis in heterozygous mutation in the COL1A1 gene on chromosome 17q21.
Identifier: DOID:0080727
Synonyms: Arthrochalasis Multiplex Congenita; EDS7A; EDS VIIA; EDS VII, Mutant Procollagen Type; Ehlers-Danlos syndrome, arthrochalasia type; Ehlers-Danlos syndrome, type 7A
Parent terms: is a autosomal dominant disease; is a Ehlers-Danlos Syndrome Type 7
